# visual learning

Organism: Sus scrofa
Source: Gene Ontology annotations
Aspect: biological process
Evidence codes: IEA electronic annotation; ISS sequence or structural similarity

Any process in an organism in which a change in behavior of an individual occurs in response to repeated exposure to a visual cue.

Genes annotated directly (2):
- PLN (phospholamban): involved in, ISS; IEA
- APP (amyloid beta precursor protein): involved in, ISS

Genes annotated directly: involved in, IEA (6):
- CHRD (chordin)
- DEAF1 (DEAF1 transcription factor)
- FOXB1 (forkhead box B1)
- CHRNB2 (cholinergic receptor nicotinic beta 2 subunit)
- NETO1 (neuropilin and tolloid like 1)
- TAFA2 (TAFA chemokine like family member 2)

Identifier: GO:0008542
Parent terms: is a visual behavior; is a associative learning
